Organism: Homo sapiens
Source: Gene Ontology annotations
Aspect: biological process
Evidence codes: IBA biological aspect of ancestor; IEA electronic annotation; IMP mutant phenotype

Genes annotated directly (1):
- MAL (mal, T cell differentiation protein (MAL blood group)): involved in, IMP PMID:35217805; IBA; IEA

GO term: protein insertion into plasma membrane
The process that results in the incorporation of a protein into a plasma membrane. Incorporation in this context means having some part or covalently attached group that is inserted into the the hydrophobic region of one or both bilayers.
Identifier: GO:0098737
Parent terms: is a protein insertion into membrane
